# KYSE70

Organism: Homo sapiens
Source: Enrichr library ARCHS4 Cell-lines
Set type: genes most highly and specifically expressed in a cell line or tissue across uniformly processed public RNA-seq samples
Resource: http://amp.pharm.mssm.edu/archs4

Genes (2394):
A4GALT, AADACL2, AANAT, ABCA13, ABCA2, ABCC1, ABCC2, ABCC3, ABCG1, ABCG4, ABHD17AP3, ABTB1, ABTB2, ABTB3, ACCS, ACOT11, ACP4, ACP5, ACP7, ACSS1, ACTBL2, ACTBP1, ACTG1P10, ACTG1P17, ACTL11P,
ACTN3, ACVRL1, ADAD2, ADAM11, ADAM23, ADAMTS13, ADAMTS14, ADAMTS15, ADAMTS17, ADAMTS2, ADAMTS20, ADAMTS8, ADAMTSL5, ADAP1, ADARB2, ADAT3, ADCK5, ADCY1, ADCY5, ADD2, ADGRA1, ADGRB1, ADGRB2, ADGRD2, ADGRF5P1,
ADGRG1, ADGRL1, ADGRL2, ADGRL3, ADH1A, ADH7, ADIRF, ADM, ADM5, ADORA1, ADORA2A, ADRA1A, ADRA1D, ADRA2B, ADRA2C, ADRB2, AGRN, AGRP, AHCYP2, AHNAK2, AHRR, AIPL1, AKAP8P1, AKR1B10, AKR1C1,
AKR1C2, AKR1C3, AKR1C4, AKR1C5P, AKR1C6P, AKR1C7P, AKR1C8, AKR1E2, AKR7A3, ALDH1A1, ALDH1A3, ALDH1L1, ALDH3A1, ALDH3A2, ALDH3B1, ALG1L15P, ALG1L1P, ALG1L7P, ALG3P1, ALK, ALLC, ALOX12P2, ALOXE3, ALS2CL, AMBN,
AMOTL2, ANAPC2, ANGPTL7, ANKK1, ANKRD1, ANKRD13B, ANKRD2, ANKRD20A19P, ANKRD30BL, ANKRD33B, ANKRD34A, ANKRD53, ANKRD6, ANKRD65, ANOS1, ANXA8, ANXA8L1, AP1B1P1, AP3B2, AP5B1, APBB3, APCDD1L, APOBEC3B, APOBEC3F, APOBEC3H,
AQP10, AQP4, ARAP3, AREG, ARGFXP2, ARHGAP23, ARHGAP30, ARHGAP39, ARHGEF16, ARHGEF34P, ARHGEF35, ARHGEF37, ARHGEF4, ARHGEF5, ARL4C, ARL4D, ARMC12, ARMS2, ARSJ, ARX, ASB16, ASB2, ASB9P1, ASIC1, ASIC2,
ASIC3, ASIC4, ASIP, ASLP1, ASPDH, ASPHD2, ASPNAT, ASS1P1, ASTN1, ATE1OSP, ATG9B, ATL1, ATP13A5, ATP2B3, ATP5MC1P6, ATP5MFP1, ATP5MFP6, ATP6V0CP1, ATP6V0E1P3, ATP6V1B1, ATP6V1G1P2, ATP6V1G1P4, ATP8A2P1, ATRNL1, AUTS2,
AVPR2, AWAT2, B3GAT1, B3GNT9, B4GALNT1, B4GALNT3, B4GALNT4, BAGE2, BAGE5, BAIAP2L2, BAMBI, BANF1P2, BANF1P4, BARHL1, BARX1, BARX2, BCAM, BCL11B, BCL3, BCL9L, BDH1, BDKRB2, BEND3P2, BEND3P3, BFSP2,
BICDL1, BIK, BMP1, BMP2, BMP6, BMP7, BMP8A, BMX, BNC1, BOC, BORCS7-ASMT, BPIFB9P, BRD7P6, BRSK2, BSN, BSNDP3, BST2, BTBD17, BTBD18, BTBD6, BTG4, BTNL10P, BTNL2, BUB1B-PAK6, C11orf16,
C13orf42, C1orf116, C1QL1, C1QTNF8, C1QTNF9B, C1S, C2CD4C, C5AR1, C7orf57, C8G, CA11, CA15P1, CA15P2, CA7, CA8, CABP1, CABP2, CABP5, CABYR, CACHD1, CACNA1B, CACNA1E, CACNA1G, CACNA1I, CACNA1S,
CACNA2D2, CACNA2D3, CACNG4, CACNG6, CACNG8, CACYBPP1, CADM3, CADM4, CALB1, CALB2, CALCRL, CALML6, CALN1, CAMK1G, CAMK2B, CAMK2N2, CAMKK1, CAMSAP3, CAPN11, CAPN8, CAPNS1P1, CARD10, CARD16, CARD17P, CARMIL2,
CARMIL3, CARNS1, CASKIN1, CASP1, CASP16P, CASP1P2, CASTOR3P, CASZ1, CAV1, CBARP, CBFA2T3, CBLC, CBR3, CBX3P2, CBX3P4, CBX6, CBY2, CBY3, CCDC134, CCDC136, CCDC144NL, CCDC154, CCDC166, CCDC184, CCDC187,
CCDC188, CCDC197, CCDC3, CCDC33, CCDC87, CCER1, CCER2, CCL18, CCL2, CCL26, CCM2L, CCN3, CCNA1, CCND3P1, CCNJL, CCNO, CCR3, CCSER1, CD164L2, CD177, CD177P1, CD276, CD37, CD44, CD82,
CD86, CD9, CD99L2, CDA, CDC25B, CDC42BPG, CDCA4P4, CDCP1, CDH11, CDH19, CDH2, CDH22, CDH23, CDH24, CDH4, CDHR5, CDK18, CDK3, CDK5R2, CDR1, CDRT15L2, CEACAMP10, CEACAMP9, CEL, CELF6,
CEND1, CEP170B, CEP295NL, CERS3, CERS4, CES1, CES1P1, CES1P2, CES5A, CES5AP1, CFAP100, CFAP144, CFAP144P1, CFAP53, CFAP57, CFAP73, CFAP77, CFAP99, CFL1P6, CGB1, CGB7, CGB8, CHADL, CHCHD2P11, CHCHD4P3,
CHCHD6, CHD5, CHEK2P2, CHGA, CHGB, CHIT1, CHKB-CPT1B, CHODL, CHRD, CHRM3, CHRM4, CHRNA4, CHRNB2, CHRNG, CHST1, CHST3, CHST7, CIART, CIBAR2, CICP10, CICP14, CICP16, CICP4, CICP5, CIMAP1A,
CIMAP1C, CIMAP1D, CIMAP2, CITED1, CKM, CKMT1A, CKMT1B, CLC, CLCN2, CLDN1, CLDN19, CLDN5, CLDND2, CLEC2L, CLEC9A, CLIP2, CLIP4, CLNS1AP1, CLUHP10, CLUHP6, CLXN, CMTM1, CMTM2, CMTM8, CNGA2,
CNTFR, CNTN1, CNTN5, CNTNAP3, CNTNAP3P2, COL17A1, COL18A1, COL20A1, COL26A1, COL3A1, COL4A1, COL4A2, COL4A5, COL4A6, COL5A1, COL5A2, COL5A3, COL6A4P1, COL7A1, COLEC11, CORO2B, COX6B1P3, COX6B1P4, COXFA4L2, CPA4,
CPA6, CPEB1, CPLANE2, CPLX1, CPNE7, CPSF1P1, CPT1A, CPT1B, CPTP, CPZ, CRB2, CREG2, CRHR1, CRIP2, CRIPTOP6, CRISPLD1, CRMP1, CROCCP4, CRTAC1, CRYAB, CRYBB3, CSH2, CSNK1G2P1, CSNK2A3, CSPG4,
CSPG4P10, CSPG5, CT62, CTAGE4, CTAGE8, CTBP2P1, CTBP2P8, CTF1, CTF2P, CTNNA1P1, CTRB1, CTRB2, CTSF, CTSL3P, CTSV, CTSW, CTU1, CTXN1, CUX2, CXADRP3, CXCL1, CXCL14, CXCL9, CYCSP41, CYCSP6,
CYP1A1, CYP1B1, CYP26A1, CYP2A7, CYP2AB1P, CYP2D6, CYP2D7, CYP2D8P, CYP2F1, CYP2S1, CYP2T3P, CYP2W1, CYP4A22, CYP4B1, CYP4F10P, CYP4F11, CYP4F12, CYP4F2, CYP4F22, CYP4F24P, CYP4F25P, CYP4F3, CYP4X1, CYSRT1, DAB2IP,
DACT2, DAGLA, DAPL1, DCAF8L1, DCLK2, DCST1, DCST2, DDI1, DDR1, DDX11L1, DDX11L5, DDX11L9, DDX39BP1, DEF6, DEFB126, DENND6B, DGCR5, DGCR6, DGKZP1, DIO3, DIPK1B, DIRAS2, DKK1, DKK3, DKKL1,
DLGAP1, DLGAP3, DLK2, DLL1, DLL3, DLX3, DLX4, DLX5, DLX6, DMBX1, DMP1, DMRT1, DMRT2, DMRT3, DMRTA1, DMRTA2, DMTN, DNAH9, DNAJB3P, DNASE1L2, DND1, DND1P1, DNER, DNM1P32, DOC2GP,
DOCK3, DOK7, DPP7, DPPA2, DPT, DPY19L2P3, DPY19L2P5, DPYSL4, DPYSL5, DRD2, DRD4, DSCAM, DSG3, DSPP, DTX1, DTX2P1, DUSP29, DUX4, DUX4L18, DYNLL1P1, DYNLL1P2, DZIP1, DZIP1L, E2F1, EBF4,
ECEL1P3, EDA, EDIL3, EDN1, EDN2, EEF1A1P31, EEF1DP2, EEF1GP7, EEIG1, EFCC1, EFNA2, EFNA4, EFNB1, EFNB2, EFNB3, EFS, EGF, EGFEM1P, EGFL6, EGFR, EGR3, EHD2, EHF, EID3, EIF1AXP1,
EIF3FP1, EIF4EBP1P1, ELAVL3, ELFN1, ELFN2, ELK2BP, ELOA2, ELOA3BP, ELOA3DP, ELOA3P, ELOBP4, ELOCP18, ELOVL4, EMID1, EMP1, EMX1, EMX2, EN1, EN2, ENKUR, ENO1P2, ENOSF1, ENPP2, ENTPD7, ENTREP1,
EPCAM, EPDR1, EPHA2, EPHA3, EPHA5, EPHA8, EPHB1, EPHB2, EPHB3, EPHX1, EPN3, ERFE, ESPN, ESRRAP1, ETV5, EVC, EVPL, EVPLL, EXD3, EXOC3L1, EYA4, F8A2, F8A3, FABP6, FAM110C,
FAM131A, FAM131C, FAM151A, FAM163B, FAM167B, FAM171A2, FAM197Y9, FAM201B, FAM20C, FAM222A, FAM25C, FAM43A, FAM47DP, FAM53A, FAM86HP, FAM86MP, FAT2, FBLIM1, FBN2, FBN3, FBP2, FBXL16, FBXL22, FBXW10, FBXW10B,
FBXW12, FBXW4, FCAMR, FCER2, FCN3, FDPSP2, FDPSP7, FER1L6, FERMT1, FETUB, FEZ1, FEZF1, FEZF2, FFAR2, FGD1, FGF10, FGF17, FGF18, FGF21, FGF22, FGF8, FGF9, FGFBP1, FGFR2, FHIP1A,
FHIP2B, FIBCD1, FIGNL2, FJX1, FKBP1AP2, FLG, FNDC10, FOLR1, FOLR3, FOXB2, FOXD1, FOXD2, FOXD4, FOXD4L4, FOXE1, FOXF1, FOXF2, FOXI3, FOXN1, FOXN4, FOXO3B, FOXO6, FOXP3, FOXQ1, FOXR1,
FREM2, FRMD4B, FRMPD2B, FRMPD4, FSCN1, FSCN2, FSD1, FSTL4, FTMT, FUT1, FUT2BP, FUT5, FUT7, FXYD3, FXYD6, FXYD6P2, FXYD7, FZD1, FZD2, FZD7, FZD8, FZD9, GABRA2, GABRB3, GABRD,
GABRR1, GADD45G, GAL3ST2, GAL3ST4, GALNT13, GALNT17, GALNT18, GALNT9, GALR2, GALR3, GAP43, GAPDHP39, GAPDHP48, GAPDHP66, GAPDHP71, GAPDHS, GARIN5A, GAS2L1, GAS2L1P2, GAS6, GAST, GBP6, GBX2, GCLC, GCM1,
GCNT1, GCNT1P3, GDF1, GDPD2, GGN, GGT8P, GHRL, GIMAP4, GJA1, GJA1P1, GJA3, GJA4, GJA5, GJB3, GJB4, GJB5, GJD4, GLB1L2, GLB1L3, GLI1, GLI2, GLI3, GLI4, GLIPR1L1, GLIS3,
GLRB, GLT1D1, GLTPD2, GNAO1, GNG13, GNG3, GNRH2, GNRHR2P1, GOLGA2P10, GOLGA2P4, GOLGA6C, GOLGA6D, GOLGA7B, GOLGA8O, GP1BA, GP1BB, GP6, GPC1, GPC3, GPC4, GPIHBP1, GPR132, GPR137, GPR153, GPR158,
GPR161, GPR20, GPR27, GPR50, GPR87, GPRC5D, GPS2P2, GPX2, GRAMD2A, GRHL3, GRID1, GRIFIN, GRIK5, GRIN2C, GRIN3B, GRIP1, GRK1, GRK7, GRM1, GRM2, GRM5, GRM8, GRPR, GSC2, GSG1L,
GSTA1, GSTA2, GSTA6P, GSTA9P, GSTM2, GSTM5, GSTP1, GSTT2, GTF2IP2, GTF3AP1, GTF3AP2, GUCY2D, GUCY2EP, GZMB, GZMH, GZMM, H1-3, H1-4, H1-5, H1-8, H2AC10P, H2AC14, H2AC16, H2AC17, H2AC21,
H2AC4, H2BC10, H2BC14, H2BC16P, H2BC20P, H2BC6, H2BC9, H3-4, H3C1, H3C12, H3C2, H3C7, H3C8, H3P38, H4C1, H4C2, H4C3, H4C4, H4C5, HAPLN3, HAS3, HCAR2, HCG4B, HCK, HCN2,
HCN4, HDAC10, HDAC1P2, HDC, HES2, HES5, HEXIM2, HEY1, HGFAC, HIGD1B, HIPK4, HIVEP3, HK3, HKDC1, HLA-DRA, HLA-DRB9, HLA-T, HLA-V, HMCN2, HMGA1P8, HMGB1P17, HMGN1P12, HMGN1P14, HMGN1P15, HMGN2P38,
HMX1, HNRNPA1P33, HNRNPMP1, HOGA1, HOMER2, HORMAD1, HOXA11, HOXA13, HOXA6, HOXB13, HOXC10, HOXC11, HOXC13, HOXD10, HOXD11, HR, HRCT1, HRH3, HRK, HRNR, HS3ST1, HS3ST2, HS3ST3A1, HS3ST3B1, HS3ST4,
HS6ST1, HS6ST2, HSD11B2, HSD17B1P1, HSD3B1, HSD3B2, HSD3BP1, HSD3BP3, HSD3BP4, HSD3BP5, HSF4, HSFX1, HSFX2, HSPA12B, HSPB2, HSPB3, HSPB8, HSPE1P26, HTR1DP1, HTR3D, HTR3E, HTR6, HTRA1, HYDIN2, ICAM4,
ICAM5, ICE2P1, ID3, ID4, IDSP1, IDUA, IER5L, IFI16, IFITM10, IFITM5, IFNA8, IFNLR1, IFNWP19, IFNWP2, IGF2, IGFBP3, IGFBP5, IGFBPL1, IGFL1, IGFL1P1, IGFL3, IGHA1, IGHE, IGHEP2, IGHV1OR15-6,
IGKV1OR10-1, IGKV1OR2-108, IGLCOR22-1, IGLJCOR18, IGLON5, IGLV1-50, IGLV1-51, IGLVIVOR22-2, IGSF9, IGSF9B, IKBKGP1, IL18, IL1A, IL1B, IL1R2, IL1RAPL2, IL20RB, IL22RA1, IL27RA, IL34, IL36G, IL37, IL3RA, IL6R, IL9R,
IL9RP3, ILDR1, IMPA2, INHBE, INKA1, INPP5J, IQCF2, IQSEC2, IRF6, IRGC, IRS2, IRS4, IRX1, IRX2, IRX4, ISCA1P4, ISLR, ISLR2, ISM2, ITGA3, ITGAD, ITGB4, ITGB8, ITIH6, ITLN2,
ITPKA, IZUMO1, JADE2, JAG1, JAG2, JAKMIP1, JAKMIP3, JAM3, JMJD7, JMJD7-PLA2G4B, JOSD2, JPH1, JPH3, JTBP1, KAZALD1, KBTBD11, KCNA4, KCNAB2, KCNC3, KCND1, KCND2, KCND3, KCNG1, KCNH3, KCNH4,
KCNIP3, KCNJ12, KCNJ2, KCNJ4, KCNK1, KCNK12, KCNK13, KCNK2, KCNK4, KCNK7, KCNMA1, KCNMB4, KCNN3, KCNQ1, KCNQ2, KCNQ5, KCNS3, KCNV2, KCTD1, KCTD17, KCTD4, KCTD8, KCTD9P1, KDF1, KDM4E,
KIAA0319, KIAA1217, KIAA1549, KIAA1614, KIF17, KIF1A, KIF26A, KIRREL1, KLF15, KLF17P1, KLF4, KLF4P1, KLF5, KLHDC7A, KLHDC7B, KLHDC9, KLHL25, KLK10, KLK11, KLK14, KLK4, KLK8, KLK9, KLRG1, KLRG2,
KNDC1, KNOP1P4, KPRP, KRABD3, KREMEN2, KRT13, KRT14, KRT15, KRT16P1, KRT16P2, KRT16P3, KRT16P4, KRT16P6, KRT17P2, KRT18P5, KRT28, KRT3, KRT32, KRT4, KRT5, KRT6A, KRT6B, KRT71, KRT74, KRT75,
KRT76, KRT77, KRT78, KRT83, KRT84, KRT86, KRT8P35, KRT8P43, KRT9, KRTAP1-3, KRTAP19-1, KRTAP19-5, KRTAP3-1, KRTAP3-2, KRTAP4-1, KRTAP5-6, KSR2, LAGE3P1, LAMA1, LAMA3, LAMA5, LAMB3, LAMC2, LAMC3, LARP6,
LCE1C, LCE1E, LCE1F, LCE3D, LCN12, LDHD, LDOC1, LENEP, LENG9, LFNG, LGALS12, LGALS3, LGALS7, LGALS7B, LGALS9, LGALS9B, LGALS9C, LGI3, LGI4, LHB, LHFPL7, LHX2, LHX9, LIMCH1, LINGO3,
LMCD1, LMF1, LMNTD2, LRATD1, LRFN1, LRFN2, LRFN3, LRFN4, LRIG1, LRP1B, LRP3, LRP4, LRRC10B, LRRC24, LRRC26, LRRC32, LRRC56, LRRC7, LRRC71, LRRC73, LRRC74BNL, LRRN2, LRTM1, LTA, LTB4R2,
LTC4S, LURAP1, LURAP1L, LUZP2, LYPD2, LYSMD2, MAB21L1, MACROH2A2, MAFB, MAGEC3, MAMLD1, MAMSTR, MAP1LC3A, MAP2, MAP4K1, MAP6, MAP6D1, MAPK11, MAPK12, MAPK15, MAPK8IP1, MAPK8IP2, MARCKSL1P1, MARK1, MARK2P6,
MARVELD1, MAT1A, MATN2, MBD3L1, MBL3P, MC1R, MCCD1, MCCD1P1, MCCD1P2, MCIDAS, MDFI, MDGA1, MED12L, MED15P1, MED28P1, MEGF6, MEIS3, MELTF, MEOX1, MEOX2, METTL27, MFAP5, MFNG, MFSD2A, MGAM,
MGAM2, MGAT3, MGAT5B, MICALL1, MICF, MINAR2, MIR1915HG, MISP, MKRN3, MLC1, MLN, MMP11, MMP14, MMP2, MMP23B, MMP24, MMP25, MMRN2, MN1, MOB3B, MOB3C, MOV10L1, MPC1L, MPL, MPP2,
MPPED2, MPZL2, MRGPRD, MROH2A, MROH6, MROH7-TTC4, MRPL37P1, MRPL42P4, MRPS36P4, MRPS6P2, MS4A8, MSC, MSGN1, MSI1, MSX2, MTAPP2, MTATP6P13, MTATP6P27, MTCO2P17, MTCO2P29, MTCO3P22, MTCO3P23, MTCYBP13, MTND1P14, MTND1P9,
MTND2P21, MTND2P40, MTND2P5, MTND3P2, MTND4P24, MTND4P26, MTND5P15, MTND6P19, MTND6P5, MTRNR2L13, MUC2, MUC20, MUC20P1, MUC22, MUC4, MUC6, MUCL1, MUCL3, MVB12B, MXRA5, MXRA5Y, MXRA8, MYADML2, MYCL, MYH14,
MYH16, MYL2, MYL5, MYL6P1, MYL7, MYO1A, MYO5B, MYO5BP2, MYOF, MYOM1, MZT1P1, NACAD, NALF2, NANOGP6, NANOS1, NAP1L2, NAPSB, NARS1P2, NAT16, NBEAP1, NBL1, NCAM1, NCF1C, NCF2, NCS1,
NDOR1, NDP, NDRG4, NDUFA3P1, NDUFA3P2, NDUFA3P3, NDUFB4P1, NECAB2, NECTIN1, NEFL, NEFM, NELL2, NENFP1, NEO1, NEU4, NEURL1B, NEURL3, NEUROD2, NFAM1, NFASC, NGEF, NGFR, NHS, NHSL1, NIFKP6,
NIPA2P1, NKAIN1, NKD2, NKG7, NKPD1, NKX1-2, NKX2-1, NKX2-5, NKX2-8, NLGN1, NLGN3, NLRP2, NLRP6, NLRP9, NLRX1, NMNAT3, NMUR2, NNAT, NOBOX, NODAL, NOL4, NOP56P2, NOTCH1, NOVA2, NOXA1,
NPDC1, NPIPA2, NPIPA8, NPPB, NPPC, NPSR1, NPTXR, NPY4R, NPY6RP, NR0B1, NR2E3, NRARP, NRCAM, NRG1, NRIP2, NRN1L, NRSN1, NRTN, NRXN2, NSG1, NT5M, NTF3, NTF4, NTN1, NTN3,
NTN5, NTNG2, NTRK2, NTS, NTSR2, NUAK1, NUDT14, NUDT18, NUS1P1, NUTM2A, NUTM2B, NUTM2F, NUTM2G, NUTM2HP, NWD1, NXN, NXNL1, NXPE3, NXPH3, NXPH4, NYAP1, ODAD3, OFD1P17, OFD1P6Y, OGDHL,
OLFM1, OLFM2, OLFML2B, OLIG1, ONECUT3, OPLAH, OPTC, OR11H7, OR13E1P, OR2A13P, OR2A14, OR2A7, OR2AO1P, OR4A49P, OR56B3P, OR6L1P, OR6L2P, OR7E116P, OR7E29P, OR7M1P, OR8S1, OSGIN1, OTOL1, OTOP1, OTOP2,
OTOP3, OTX1, OVCH1, OVOL2, P2RX2, P2RX6, P2RY1, P2RY13, P3H2, P4HTM, PABPN1L, PACSIN1, PADI1, PADI3, PAK6, PALD1, PALM2AKAP2, PALM3, PAMR1, PANX2, PAOX, PARP10, PARS2, PAWRP1, PAX2,
PAX7, PAX8, PBX4, PCBP3, PCDH1, PCDH18, PCDH19, PCDH7, PCDHA11, PCDHA12, PCDHA13, PCDHAC1, PCDHAC2, PCDHGB7, PCDHGC3, PCSK1, PCSK1N, PCSK9, PCYT1B, PDGFA, PDGFB, PDGFD, PDIA3P2, PDPN, PDZD4,
PELI2, PELI3, PEMT, PERM1, PEX11G, PFN1P10, PFN1P4, PFN1P6, PGA4, PGA5, PGAM1P1, PGAM1P11, PGAM1P4, PGAM1P7, PGAM2, PGAP4, PGBD5, PGLYRP1, PHACTR2P1, PHB1P2, PHF21B, PHF5AP1, PHKG1P1, PHKG1P2, PHOSPHO1,
PHYHIP, PI3, PID1, PIGZ, PIK3R6, PIPOX, PITPNM2, PITPNM3, PITX3, PIWIL1, PKDREJ, PKNOX2, PKP1, PKP3, PLA2G3, PLAAT2, PLB1, PLCD3, PLCG2, PLCH2, PLD4, PLEC, PLEKHA4, PLEKHG1, PLEKHG3,
PLEKHG5, PLEKHG6, PLEKHN1, PLIN4, PLK5, PLPP2, PLPPR1, PLXNA1, PLXNB3, PMFBP1, PMS2P4, PNCK, PNMA6A, PNOC, PNPLA7, PODNL1, PODXL2, POLD2P1, POM121B, POM121L1P, POM121L7P, PORCN, POU3F3, POU5F1P4, POU5F1P6,
POU6F2, PPAN-P2RY11, PPARGC1A, PPEF2, PPIEL, PPL, PPP1R26P1, PPP1R3F, PPP2R2C, PRAF2, PRB1, PRB2, PRB3, PRB4, PRDM1, PRDM11, PRDM12, PRDM16, PRDX2P3, PRICKLE1, PRICKLE2, PRICKLE3, PRIMA1, PRKCG, PRKXP1,
PRODH, PROK1, PRR12, PRR13P3, PRR15, PRR16, PRR22, PRR25, PRR34, PRR5, PRR7, PRRG2, PRRG4, PRRT3, PRRT4, PRSS12, PRSS22, PRSS33, PRSS3P4, PRSS41, PRX, PSAPL1, PSD, PSG1, PSG3,
PSG5, PSG6, PSG7, PSG8, PSG9, PSMC1P1, PSMD8P1, PSPHP1, PTAFR, PTCH1, PTCHD3P1, PTCHD3P2, PTGER1, PTGER4P3, PTGS2, PTHLH, PTPRCAP, PTPRN2, PTPRS, PTPRU, PTPRZ1, PVALEF, PVRIG, PYDC1, QRFP,
QRFPR, QRSL1P1, RAB15, RAB34, RAB36, RAB38, RAB3IL1, RAB43, RAB5CP1, RAB7B, RADIL, RAET1L, RAG1, RAP1GAP, RAPGEF3, RAPGEFL1, RARG, RARRES2P2, RARRES2P4, RASAL1, RASD2, RASIP1, RASL11B, RASSF10, RASSF9,
RBAK-RBAKDN, RBM14-RBM4, RBM17P1, RBM20, RBMS3, RBPJP6, RBPMS2, RBPMS2P1, RBPMSLP, RCC2P1, RCC2P4, REEP2, REEP4, REG1A, REP15, RESP18, RET, RETNLB, REXO1L6P, RFPL1, RFPL2, RFPL3S, RFPL4AP6, RGMA, RGPD2,
RGS14, RGS6, RHBDL1, RHBDL3, RHOBTB2, RHOD, RIBC1, RIMBP3, RIMBP3B, RIMKLA, RIMS4, RIN1, RIPK4, RMDN2, RNASE10, RNASE7, RNF112, RNF144B, RNF152P1, RNF224, RNFT2, ROBO3, ROBO4, RPEP3, RPEP4,
RPL12P30, RPL13P12, RPL13P4, RPL17P11, RPL18AP2, RPL23AP32, RPL23AP62, RPL23AP76, RPL23AP86, RPL29P11, RPL29P24, RPL36AP6, RPL36P16, RPL7AP65, RPLP1P6, RPRML, RPS10P5, RPS11P1, RPS14P4, RPS17P14, RPS21P1, RPS21P4, RPS26P49, RPS28P7, RPS3AP2,
RPS9P1, RPSAP51, RPSAP52, RSPH14, RSPH6A, RTL5, RTL9, RTN4R, RTN4RL1, RTN4RL2, RTP2, RUNDC3A, RUNX3, RXFP4, RYR2, S100A2, S100A3, S100A5, S100A6, S1PR4, S1PR5, SAA1, SAA2, SACK1B, SACK1E,
SACK1H, SAMD11, SAMD11P1, SAPCD2P3, SAXO4, SCAMP5, SCARA3, SCG2, SCGB1D2, SCGB2A1, SCGB2B3P, SCN4A, SCN4B, SCN5A, SCNN1A, SCNN1B, SCNN1D, SCRT1, SCT, SCX, SDC1, SDHAP2, SDK1, SDK2, SDR16C5,
SDR9C7, SEBOX, SEC13P1, SELENOO, SELP, SEMA6B, SEMG1, SEPTIN12, SEPTIN3, SEPTIN5, SERPINB13, SERPINB5, SERTM1, SESN3, SETBP1, SEZ6, SFN, SFRP5, SFTPC, SGO1P1, SH2D5, SH3BP1, SH3GL1P1, SH3RF2, SH3RF3,
SH3TC2, SHANK3, SHC2, SHISA6, SHISA7, SHISA8, SHISAL2A, SHMT1P1, SHROOM2, SIAH3, SIGLEC16, SIPA1L3, SIRPA, SIX1, SIX2, SKIDA1, SKOR2, SLAMF8, SLC10A6, SLC12A7, SLC16A11, SLC16A13, SLC16A14, SLC16A8, SLC16A9,
SLC1A3, SLC22A17, SLC22A6, SLC23A3, SLC25A28, SLC25A31, SLC25A34, SLC25A39P1, SLC25A5P5, SLC26A1, SLC26A9, SLC27A3, SLC2A1, SLC2A12, SLC2A6, SLC30A3, SLC31A2, SLC33A2, SLC34A3, SLC35E4, SLC35F3, SLC35G1, SLC35G6, SLC37A2, SLC38A7,
SLC45A1, SLC45A4, SLC46A2, SLC47A1, SLC47A1P1, SLC47A2, SLC48A1, SLC4A11, SLC4A3, SLC4A9, SLC52A3, SLC5A10, SLC5A4, SLC66A1, SLC6A16, SLC6A21P, SLC6A3, SLC6A9, SLC7A10, SLC7A4, SLC7A5, SLC7A5P2, SLC7A8, SLC8A2, SLC9A3,
SLC9A4, SLC9A9, SLCO3A1, SLFNL1, SLIT2, SLIT3, SLPI, SLURP1, SMAD6, SMIM10L2A, SMIM35, SMO, SMOX, SMPX, SMTNL2, SNAI1P1, SNAI2, SNCA, SNCAIP, SNCB, SNCG, SNRPCP11, SNRPCP19, SNX18P4, SNX18P7,
SNX18P8, SNX21, SOBP, SOCS5P2, SORCS3, SORL1, SOST, SOSTDC1, SOWAHA, SOWAHB, SOWAHD, SOX1, SOX10, SOX15, SOX2, SOX21, SOX5, SOX8, SP6, SP7, SP8, SPAAR, SPACA6, SPANXC, SPANXD,
SPARCL1, SPATA12, SPATA20, SPATA3, SPATA32, SPATC1, SPDYE10, SPDYE11, SPDYE12, SPDYE15, SPDYE17, SPDYE18, SPDYE19P, SPDYE20P, SPDYE21, SPDYE4, SPDYE7P, SPDYE9, SPEF1, SPEG, SPEM1, SPHK2, SPIN2A, SPINK2, SPINK5,
SPINT1, SPMAP2, SPP1, SPRR1A, SPRR1B, SPRR2A, SPRR3, SPRR4, SPSB1, SPSB2, SPSB4, SPTBN5, SRCIN1, SRGAP3, SRL, SRMP2, SRMS, SRP9P1, SRPK3, SRRM3, SSC4D, SSPOP, SSTR5, SSX13P, SSX7,
ST14, ST3GAL3, ST6GALNAC2, ST6GALNAC4P1, ST8SIA2, STING1, STMN4, STOML3, STON2, STOX2, STPG3, STRCP1, STUM, STXBP5L, SULF1, SULT4A1, SUSD4, SV2A, SVEP1, SVIL, SVIL2P, SYBU, SYCE1, SYN1, SYNDIG1,
SYNGR1, SYNM, SYT14, SYT3, SYT8, SYTL1, TACR1, TAFA5, TAS1R3, TAS2R38, TBC1D10C, TBC1D2, TBC1D26, TBC1D29P, TBC1D3C, TBC1D3F, TBX1, TBX20, TCAM1P, TCF15, TCF3P1, TCF7L1, TCHH, TCIM, TCL1B,
TEAD2, TEF, TEKT4, TENM2, TENM3, TENM4, TERB2, TEX101, TEX19, TEX22, TEX28, TEX36, TEX38, TFEC, TG, TGFA, TGFB3, TGIF2P1, TGM3, TGM7, THA1P, THAP12P8, THBS1, THPO, THSD1,
THSD4, THSD7B, THY1, TIAM1, TIGD5, TIMP3, TINAGL1, TIPE2, TLE2, TLL1, TLN2, TLX2, TMA16P2, TMCC3, TMCO5B, TMEFF1, TMEM121, TMEM132B, TMEM132E, TMEM151A, TMEM158, TMEM178A, TMEM179, TMEM184A, TMEM190,
TMEM198, TMEM201, TMEM238, TMEM270, TMEM278, TMEM37, TMEM63C, TMEM72, TMEM86A, TMEM89, TMEM8B, TMEM92, TMIE, TMPRSS4, TMPRSS5, TMPRSS6, TMPRSS9, TMTC1, TMX2-CTNND1, TNC, TNFRSF13B, TNFRSF13C, TNFSF15, TNFSF9, TNK2,
TNNI2, TNNT3, TNRC18, TNRC18P3, TNS1, TNS4, TOM1L2, TOP3BP1, TOX, TOX2, TP63, TP73, TPBGL, TPGS1, TPPP3, TPRA1, TPRG1, TPRXL, TPSD1, TPSP2, TPST2P1, TRABD2B, TRAC, TRBV20OR9-2, TREHP1,
TREML2, TREML3P, TREML4, TREX1, TREX2, TRH, TRIM16L, TRIM29, TRIM7, TRIM74, TRIM75, TRIML2, TRIP6, TRPV4, TSHZ2, TSKU, TSNARE1, TSPAN1, TSPAN11, TSPAN12, TSPAN15, TSPAN16, TSPAN18, TSPAN33, TSPAN7,
TSPEAR, TSPO, TSPYL5, TSSK1A, TSSK1B, TSSK5P, TSSK6, TSTD1, TTC9, TTYH2, TUBAL3, TUBB8P11, TUBG1P, TXNRD3, TYRO3P, TYSND1, UBA52P8, UBE2CP2, UBL5P2, UBTD1, UCHL1, UCN2, UGT1A1, UGT1A10, UGT1A2P,
UGT1A3, UGT1A4, UGT1A5, UGT1A6, UGT1A7, UGT8, ULBP3, UMODL1, UNC5A, UNC5B, UNC93B1, UNGP3, UPF3AP3, UPK3B, UPK3BP1, UQCRFS1P1, USF1P1, USH1G, USP13, USP17L11, USP17L18, USP17L20, USP17L4, USP32P3, UTS2R,
VAMP1, VAX2, VCX3A, VCX3B, VENTXP6, VGF, VIPR1, VIT, VMO1, VN1R110P, VN1R2, VN1R20P, VN1R21P, VPREB3, VPS37D, VSIG10L, VSIG8, VSIR, VSNL1, VTI1BP4, VWA1, VWA5B2, VWF, WFDC5, WFIKKN1,
WFS1, WLS, WNT10B, WNT11, WNT3A, WNT5A, WNT5B, WNT6, WNT7A, WNT7B, WNT9A, WSCD2, XAGE1A, XAGE1B, XCL1, XCR1, XDH, XKR7, XXYLT1, YBX1P4, YBX1P8, YBX2, YBX2P1, YJEFN3, YPEL4,
YRDCP2, ZAN, ZBED2, ZBTB32, ZBTB47, ZBTB7C, ZC3HAV1L, ZCCHC12, ZCCHC18, ZDHHC1, ZDHHC8BP, ZFHX2, ZFHX3, ZFP41, ZFP64P1, ZFP91-CNTF, ZGLP1, ZIC3, ZMYND15, ZMYND19P1, ZNF219, ZNF256, ZNF287, ZNF385A, ZNF425,
ZNF462, ZNF469, ZNF488, ZNF575, ZNF579, ZNF628, ZNF653, ZNF703, ZNF705A, ZNF707, ZNF727, ZNF750, ZNF837, ZNF862, ZNF865, ZNRF2P1, ZNRF2P3, ZPLD1, ZSWIM5P1
